RIPK3 (receptor interacting serine/threonine kinase 3)
Homo sapiens, KEA3, HIPPIE library

Content: binding partners from HIPPIE

Interacting proteins (99):
VIM, CAPZB, SCIN, DAXX, HSPA9, PPP1R9B, MYO1B, MYH10, DDX3X, SPECC1L, SRPK2, BASP1, ATAD3A, CLTC, SLC25A3, STIP1, CORO1C, MYL6, HSP90AB1, CAPZA1, MYO6, PPP1CB, GNAI3, PGAM5, EEF1A2,
TUBA3C, MYO1C, RUVBL2, TIMM50, CCT7, RPS27, DDX5, CCT5, MLKL, TRAF2, PPP1CC, LIMA1, RPL23, FLNA, FKBP4, DAPK1, EPRS1, ZBP1, CDC37, BIRC3, CCT2, HNRNPA1, AMY1A, PRKDC, HSPA8,
TPM3, C1QBP, RFX6, TCAM1P, UBB, ACTN4, MYL12A, FKBP5, GNB4, GNG12, MYL6B, SPTBN1, CAD, CTNND1, CASP8, BIRC2, TNFRSF1A, NONO, PICALM, MYO18A, PTPRK, PPP1R12A, FADD, ZG16B, PRDX1,
DNAJA1, TUBB2B, AIFM1, AIF1L, SKIC8, GNB1, IQGAP1, SLC25A5, RAI14, EPHA4, PYGL, XIAP, MYO1D, RIPK1, DBN1, GNB2, ACTG1, HADHA, HSP90AA1, MPRIP, HSPA5, TPM1, RIPK3, TUBB4A
